Organism: Mus musculus
Source: Gene Ontology annotations
Aspect: molecular function
Evidence codes: IBA biological aspect of ancestor; IDA direct assay; IEA electronic annotation; ISO sequence orthology; ISS sequence or structural similarity

Genes annotated directly (6):
- Trp53bp1 (transformation related protein 53 binding protein 1): enables, IDA PMID:23209566; ISS; IBA; IEA; 1 more
- Ttll12 (tubulin tyrosine ligase-like family, member 12): enables, IEA; ISO
- L3mbtl2 (L3MBTL2 polycomb repressive complex 1 subunit): enables, ISS; IEA; ISO
- Kdm4a (lysine (K)-specific demethylase 4A): enables, ISS; IEA; ISO
- L3mbtl1 (L3MBTL1 histone methyl-lysine binding protein): enables, ISS; ISO
- Mbtd1 (mbt domain containing 1): enables, ISS; IEA; ISO

GO term: histone H4K20me2 reader activity
A histone reader that recognizes a histone H4 dimethylated at lysine 20.
Identifier: GO:0140005
Parent terms: is a histone H4 reader activity
